microRNA set: Diabetic neuropathy
Species: Rattus norvegicus
Database: miEAA, MNDR precursor

microRNAs (1):
- rno-mir-146a
